Gene set: vegfa
Organism: Homo sapiens
Source: Harmonizome dataset GeneRIF Biological Term Annotations
Set type: biological term
Association: gene-biological term associations from literature-supported statements describing functions of genes
Measurement: association by literature curation
vascular endothelial growth factor A. This gene is a member of the PDGF/VEGF growth factor family and encodes a protein that is often found as a disulfide linked homodimer. This protein is a glycosylated mitogen that specifically acts on endothelial cells and has various effects, including mediating increased vascular permeability, inducing angiogenesis, vasculogenesis and endothelial cell growth, promoting cell migration, and inhibiting apoptosis. Elevated levels of this protein is linked to POEMS syndrome, also known as Crow-Fukase syndrome. Mutations in this gene have been associated with proliferative and nonproliferative diabetic retinopathy. Alternatively spliced transcript variants, encoding either freely secreted or cell-associated isoforms, have been characterized. There is also evidence for the use of non-AUG (CUG) translation initiation sites upstream of, and in-frame with the first AUG, leading to additional isoforms. [provided by RefSeq, Jul 2008] (NCBI Entrez Gene Database, 7422)

Genes (161):
ADAM17, AGTR1, AHR, AKT1, AKT3, ANGPT1, ANGPT2, ANGPTL4, AR, ARMS2, BCL2, BDNF, BMP4, BMP7, BRAF, CAMP, CCL2, CD24, CDKAL1, CFH, CFTR, CLN5, COL10A1, COL1A2, CREB1,
CREB3L1, CRP, CSF1, CTNNB1, CXCL12, CXCL8, CXCR4, CYP19A1, DCN, DLL4, EGR1, ELAVL1, ENG, ENPP2, EPCAM, ESM1, ESR1, ESRRA, FGF2, FGF7, FGF9, FLT1, FLT4, FOLR1, FPR2,
FPR3, FRK, GDF5, GDNF, GLI1, GSK3B, HGF, HIF1A, HNRNPD, HNRNPL, HSPG2, IFNG, IGF1, IGFBP7, IL17F, IL1B, IL6, INS, IRF2BP2, ISL1, ITGA1, ITGA2, ITGA9, ITGAV, ITGB1,
ITGB3, ITGB5, KCNH2, KDM1A, KDR, MAPK1, MAPK3, MDK, MIR125A, MIR126, MIR145, MIR185, MIR203A, MIR205, MIR20A, MIR26A1, MIR29A, MIR361, MIR503, MMP1, MMP11, MMP14, MMP2, MMP3, MMP9,
MTOR, MYC, MYCN, NDST1, NFATC2, NLRP3, NOS3, NOTCH1, NOX3, NRG1, NRP1, NRP2, OCLN, OTX2, PDGFA, PDGFB, PF4, PGF, PIK3R2, PLA2G10, PLA2G2A, PRKD1, PRKD2, PROK1, PROK2,
PTGS2, RELA, RET, RHOA, RUNX1, RUNX2, RWDD3, S100A13, SALL1, SEMA3A, SERPINF1, SHH, SRC, STAT5A, STC1, TCF7L2, TGFB1, TGFB2, TGM2, THBS1, THBS2, TIMP1, TIMP2, TNF, TP53,
TRPS1, VASH1, VEGFA, VEGFB, VEGFC, VEGFD, VHL, WT1, WWOX, ZMYND8, ZNF385B
